# geranylgeranyl diphosphate biosynthetic process

Organism: Mus musculus
Source: Gene Ontology annotations
Aspect: biological process
Evidence codes: IDA direct assay; IEA electronic annotation; IMP mutant phenotype

The chemical reactions and pathways resulting in the formation of geranylgeranyl diphosphate.

Genes annotated directly (9):
- Acat2 (acetyl-Coenzyme A acetyltransferase 2): involved in, IMP PMID:35671633
- Fdps (farnesyl diphosphate synthetase): involved in, IDA PMID:23180723; IDA PMID:3189812
- Ggps1 (geranylgeranyl diphosphate synthase 1): involved in, IDA PMID:10101267; IEA
- Hmgcr (3-hydroxy-3-methylglutaryl-Coenzyme A reductase): involved in, IMP PMID:35671633
- Hmgcs1 (3-hydroxy-3-methylglutaryl-Coenzyme A synthase 1): involved in, IMP PMID:35671633
- Idi1 (isopentenyl-diphosphate delta isomerase): involved in, IDA PMID:3189812
- Mvd (mevalonate (diphospho) decarboxylase): involved in, IMP PMID:35671633
- Mvk (mevalonate kinase): involved in, IMP PMID:35671633
- Pmvk (phosphomevalonate kinase): involved in, IMP PMID:35671633

Identifier: GO:0033386
Synonyms: geranylgeranyl diphosphate anabolism; geranylgeranyl diphosphate biosynthesis; geranylgeranyl diphosphate formation; geranylgeranyl diphosphate synthesis
Parent terms: is a phospholipid biosynthetic process; is a terpenoid biosynthetic process; is a geranylgeranyl diphosphate metabolic process
